Gene list: Increased Metastatic Potential MP:0001272
Species: Mus musculus
Database: Enrichr library MGI Mammalian Phenotype Level 4 2024
Set type: genes associated with a phenotype
Resource: http://www.informatics.jax.org/

Genes (30):
- Apc (APC, WNT signaling pathway regulator)
- Atf2 (activating transcription factor 2)
- Braf (B-Raf proto-oncogene, serine/threonine kinase)
- Ccdc80 (coiled-coil domain containing 80)
- Cd226 (CD226 antigen)
- Cdkn1a (cyclin dependent kinase inhibitor 1A)
- Cdkn2a (cyclin dependent kinase inhibitor 2A)
- Cst3 (cystatin C)
- E2f1 (E2F transcription factor 1)
- Epha2 (Eph receptor A2)
- Fasl (Fas ligand)
- Hic1 (hypermethylated in cancer 1)
- Hmgn1 (high mobility group nucleosomal binding domain 1)
- Htatip2 (HIV-1 Tat interactive protein 2)
- Ifng (interferon gamma)
- Ifngr1 (interferon gamma receptor 1)
- Il5 (interleukin 5)
- Il5ra (interleukin 5 receptor, alpha)
- Itgal (integrin alpha L)
- Lep (leptin)
- Lepr (leptin receptor)
- Mcm3 (minichromosome maintenance complex component 3)
- Msmb (beta-microseminoprotein)
- Pten (phosphatase and tensin homolog)
- Rb1 (RB transcriptional corepressor 1)
- Rnf19b (ring finger protein 19B)
- Smad3 (SMAD family member 3)
- TNFRSF10A
- Tpx2 (TPX2, microtubule-associated)
- Trp53 (transformation related protein 53)
